Trihexyphenidyl hydrochloride
Homo sapiens, DSigDB

Evidence: approved drug, PubChem bioassay activity

Targets (6):
- NPY2R (neuropeptide Y receptor Y2)
- CHRM1 (cholinergic receptor muscarinic 1)
- ABCB1 (ATP binding cassette subfamily B member 1)
- DRD2 (dopamine receptor D2)
- CHRM4 (cholinergic receptor muscarinic 4)
- CHRM5 (cholinergic receptor muscarinic 5)
